Organism: Homo sapiens
Source: Harmonizome dataset GeneSigDB Published Gene Signatures
Set type: PubMedID
Association: gene-PubMedID associations by PubMedID of publication reporting gene signature
Measurement: association by data aggregation

Genes (12):
- AREG (amphiregulin)
- BDNF (brain derived neurotrophic factor)
- CXCL8 (C-X-C motif chemokine ligand 8)
- EREG (epiregulin)
- MDK (midkine)
- NAMPT (nicotinamide phosphoribosyltransferase)
- PDGFA (platelet derived growth factor subunit A)
- PF4 (platelet factor 4)
- PPBP (pro-platelet basic protein)
- TGFB1 (transforming growth factor beta 1)
- VEGFC (vascular endothelial growth factor C)
- VWF (von Willebrand factor)

Set: 15246160-table5
Study: PMID:15246160
Link: http://genesigdb.org/genesigdb/signaturedetail.jsp?signatureId=15246160-table5
